Joubert syndrome
Homo sapiens, Enrichr library Rare Diseases AutoRIF Gene Lists

Set type: genes associated with a disease
Resource: https://amp.pharm.mssm.edu/geneshot/

Genes (230):
ADCY3, AGA, AHI1, AIDA, AIPL1, ALMS1, APC, APTX, ARC, ARL13B, ARL2, ARL3, ARMC9, ARNT, ARX, ATF4, ATXN3, AURKA, B9D1, B9D2, BAD, BARHL1, BARHL2, BARX1, BBS1,
BBS4, BCR, BMP4, C2, C2CD3, CA2, CBLIF, CBY1, CC2D2A, CC2D2B, CCDC28B, CCP110, CDK5, CDK5RAP2, CEL, CELSR1, CELSR2, CELSR3, CEND1, CENPF, CEP104, CEP120, CEP164, CEP170, CEP290,
CEP41, CEP76, CFAP410, COIL, CPLANE1, CRB1, CRX, CSPP1, CTTN, CYP1A1, CYP8B1, DCC, DSP, DVL1, DYNC2H1, DZIP1L, ECT2, EGR2, EIF4EBP1, EN1, EN2, ERG, EXOC8, F10, FAM20C,
FGF8, FIG4, FOXJ1, FRY, GAL, GALE, GFM2, GLA, GLI1, GLI2, GLI3, GLIS2, GNAT1, GPR161, GRK1, GSC, GUCY2D, GYS2, HAP1, HDAC6, HOXA2, HP, IDE, IFT172, IFT38,
IFT46, IFT56, IFT74, IFT80, IFT88, IMPDH1, INPP4A, INPP4B, INPP5D, INPP5E, INVS, IQCB1, JAK2, KATNIP, KIAA0586, KIAA0753, KIF3A, KIF7, KY, L1CAM, LAMA1, LCA5, LCN2, LEF1, LRAT,
MAK, MAL, MALL, MAP7, MARCO, MBP, MECP2, MERTK, MICAL3, MKS1, MOK, MPP4, MTM1, MTOR, NEB, NEK1, NEK4, NEK8, NMS, NPHP1, NPHP3, NPHP4, NR1D1, NUCLEOLIN, OCRL,
OFD1, PCM1, PDE6D, PDE7B, PDHX, PGR, PHOX2A, PIBF1, PKD1, PKD2, PKHD1, POC1B, POLE, PRPF31, PRPF6, PRPF8, PTCH1, PTEN, PTF1A, RAB8A, RABL6, RAN, RB1, RDH12, REN,
RET, RFX3, RHEB, RHOA, ROM1, RP1, RP2, RPE, RPE65, RPGR, RPGRIP1, RPGRIP1L, SDK2, SEPTIN2, SERPINA7, SHH, SLIT1, SMO, SMS, SOX2, SOX9, SRC, SSTR3, STAR, SUFU,
TCTN1, TCTN2, TCTN3, TMEM107, TMEM138, TMEM216, TMEM231, TMEM237, TMEM67, TRIO, TRPM2, TTBK2, TTC21B, TTL, TTLL6, TULP1, TULP3, UBC, UNC119, VANGL2, VIP, WDR19, WNT1, WNT7A, XPNPEP3,
ZBTB35, ZIC1, ZIC2, ZIC3, ZNF423
